# craniosynostosis 1

Organism: Xenopus tropicalis
Source: Alliance of Genome Resources disease annotations
Evidence codes: IEA electronic annotation

A craniosynostosis that has material basis in heterozygous mutation in the TWIST1 gene on chromosome 7p21.

Associated genes (1):
- twist1 (twist family bHLH transcription factor 1): implicated via orthology, IEA based on TWIST1 (Hsa)

Identifier: DOID:0061010
Synonyms: craniosynostosis type 1; CRS1; TWIST1-related craniosynostosis
Parent terms: is a autosomal dominant disease; is a craniosynostosis
